GOMF_RNA_7_METHYLGUANOSINE_CAP_BINDING
Mus musculus, MSigDB 2026.2.Mm, GO molecular function

RNA 7-methylguanosine cap binding

Exact source: GO:0000340

Members (13):
Ago2, Ncbp1, Cyfip1, Ncbp3, Fmr1, Dcps, Eif4e, Eif4e3, Eif4e1b, Gemin5, Ncbp2, Eif4e2, Larp1
